Gene list: PRKCQ
Organism: Homo sapiens
Source: Harmonizome dataset KEA Substrates of Kinases
Set type: kinase
Association: substrate-kinase associations from low-throughput or high-throughput phosphoproteomics data
Measurement: association by data aggregation
protein kinase C, theta. Protein kinase C (PKC) is a family of serine- and threonine-specific protein kinases that can be activated by calcium and the second messenger diacylglycerol. PKC family members phosphorylate a wide variety of protein targets and are known to be involved in diverse cellular signaling pathways. PKC family members also serve as major receptors for phorbol esters, a class of tumor promoters. Each member of the PKC family has a specific expression profile and is believed to play a distinct role. The protein encoded by this gene is one of the PKC family members. It is a calcium-independent and phospholipid-dependent protein kinase. This kinase is important for T-cell activation. It is required for the activation of the transcription factors NF-kappaB and AP-1, and may link the T cell receptor (TCR) signaling complex to the activation of the transcription factors. [provided by RefSeq, Jul 2008] (NCBI Entrez Gene Database, 5588)
Link: http://www.ncbi.nlm.nih.gov/gene/5588

Genes (37):
AICDA, AKT1, ANXA4, BAD, CARD11, CARHSP1, CBLB, CD4, CHUK, DLGAP4, ERAL1, EZR, GRM5, H3C1, HABP4, ICAM3, IKBKB, IRS1, KRAS, LCK, MSN, NDRG2, NR2F6, PDPK1, PIP5K1B,
PPP1R12A, PPP1R14C, PRKCQ, PTPN6, PTPN7, RAPGEF2, RASGRP1, RASGRP3, RDX, SPN, STK39, WIPF1
